Organism: Homo sapiens
Source: Enrichr library PheWeb 2019
Set type: genes mapped to variants associated with a trait
Resource: http://pheweb.sph.umich.edu/

Genes (14):
- APBA2 (amyloid beta precursor protein binding family A member 2)
- BMP15 (bone morphogenetic protein 15)
- CDH6 (cadherin 6)
- CFAP95 (cilia and flagella associated protein 95)
- CPA6 (carboxypeptidase A6)
- LINC02915 (long independently transcribed non-coding RNA 2915)
- LSAMP (limbic system associated membrane protein)
- MYH4 (myosin heavy chain 4)
- PCDH18 (protocadherin 18)
- RPH3AL (rabphilin 3A like (without C2 domains))
- SHROOM4 (shroom family member 4)
- SI (sucrase-isomaltase)
- TLL1 (tolloid like 1)
- TLR8 (toll like receptor 8)

Gene list: Congenital anomalies of great vessels
